# inferior lobe

Organism: Danio rerio
Source: ZFIN single-gene phenotypes, by affected structure or process
Aspect: zebrafish anatomy

Multi-tissue structure that is a paired nucleus located in the lateral expansion of the dorsal hypothalamic zone.

Genes whose perturbation gives this phenotype (1):
- fgfr1a (fibroblast growth factor receptor 1a): (decreased amount) fgfr1a<t2227/t2227> ZDB-PUB-111013-15

Further genes annotated to more specific terms (1):
dyrk1aa

Identifier: ZFA:0000165
Synonyms: inferior lobe of hypothalamus; inferior lobes; lateral lobe of hypothalamus; lobus inferior hypothalami
Parent terms: is a anatomical entity; is a multi-tissue structure; part of dorsal hypothalamic zone
Child terms with annotated genes: diffuse nucleus inferior lobe (1)
